GO term: positive regulation of cell proliferation involved in heart morphogenesis
Species: Bos taurus
Database: Gene Ontology annotations
Description: Any process that activates or increases the frequency, rate or extent of cell proliferation involved in heart morphogenesis.
Identifier: GO:2000138
Parent terms: is a positive regulation of cell population proliferation; is a regulation of cell proliferation involved in heart morphogenesis
Regulates: positively regulates cell proliferation involved in heart morphogenesis
Aspect: biological process
Evidence codes: IEA electronic annotation

Genes annotated directly (1):
- BMP10 (bone morphogenetic protein 10): involved in, IEA
